Organism: Homo sapiens
Source: DisGeNET, curated associations
Class: Disease or Syndrome

Associated genes (11):
- ATP2A2 (ATPase sarcoplasmic/endoplasmic reticulum Ca2+ transporting 2): score 0.52; CTD; 1 papers
- AGT (angiotensinogen): score 0.33; CTD; 1 papers
- APOA1 (apolipoprotein A1): score 0.31; CTD; 1 papers
- KLK1 (kallikrein 1): score 0.31; CTD; 1 papers
- SPP1 (secreted phosphoprotein 1): score 0.31; CTD; 1 papers
- AGTR2 (angiotensin II receptor type 2): score 0.30; CTD; 2 papers
- SLC25A4 (solute carrier family 25 member 4): score 0.30; CTD; 1 papers
- IGF1 (insulin like growth factor 1): score 0.30; CTD; 1 papers
- INS (insulin): score 0.30; CTD; 1 papers
- RYR2 (ryanodine receptor 2): score 0.30; CTD; 1 papers
- TNF (tumor necrosis factor): score 0.30; CTD; 1 papers

Disease: Diabetic Cardiomyopathies
UMLS: C0853897
